small intestine carcinoid neuroendocrine tumor
Homo sapiens, Rat Genome Database disease ontology annotations

A neuroendocrine tumor that has material basis in cells of the neuroendocrine system and that is located in the small intestine.

Identifier: DOID:0050925
Parent terms: is a small intestine cancer; is a neuroendocrine tumor
Evidence codes: ISO sequence orthology

Genes annotated directly (8):
- SLIT2 (slit guidance ligand 2): ISO PMID:29154080
- SYT13 (synaptotagmin 13): ISO PMID:29154080
- ERRFI1 (ERBB receptor feedback inhibitor 1): ISO PMID:29154080
- SERPINA10 (serpin family A member 10): ISO PMID:29154080
- PMP22 (peripheral myelin protein 22): ISO PMID:29154080
- TGFBR2 (transforming growth factor beta receptor 2): ISO PMID:29154080
- DMD (dystrophin): ISO PMID:29154080
- MUC3A (mucin 3A, cell surface associated): ISO PMID:29154080
